Organism: Homo sapiens
Source: Orphanet rare diseases and associated genes

Associated genes (1):
- FN1: disease-causing germline mutation(s), PMID:18268355

Disease: Fibronectin glomerulopathy
A primary glomerular disease characterized by proteinuria, type IV renal tubular acidosis, microscopic hematuria and hypertension that may lead to end-stage renal failure in the second to sixth decade of life.
Identifier: ORPHA:84090
Parent terms: is a Genetic glomerular disease; is a Glomerular disease
